NCI-H2347
Homo sapiens, Harmonizome dataset Klijn et al., Nat. Biotechnol., 2015 Cell Line Gene Expression Profiles

Set type: cell line
Association: gene-cell line associations by differential expression of gene across cell lines
Measurement: gene expression by RNA-seq

High expression (607):
LOC100506411, NME6, NR3C2, PDE12, OCLN, CCNB1, SGMS2, RABGGTA, CPSF4, MAP3K9, PRKCZ, MIR4709, HSBP1L1, NPC2, RBMS2, IGDCC4, MRPL14, SLC9B1, MSMO1, DEPDC1B, ISCA2, TTC9, TRNAU1AP, COX7C, ITGA2,
MAPK13, TRIM8, ERBIN, PDCL3P4, FLJ23867, CCNG2, GPX4, NDUFS4, ZFR2, DUSP10, RASA1, DNAH12, DUSP14, TNFRSF10A, C3orf52, LMO7, TSPAN17, SH2D3A, GPAT2, BNIP1, LOC100507217, SMIM15, RPL13AP20, GPX1, ZNF431,
MBOAT2, TCAIM, LDLR, TRIM59, SELENOT, CISD2, MAPKAPK3, CNIH4, PINK1, RNF39, MST1R, NAPSA, WFDC3, MROH6, STAG3, FCHO2, MERTK, MON1A, TRIM54, NEDD8, ORMDL2, CETN3, HYAL2, KLHL35, TNFRSF10C,
CAPN2, S100A6, SCUBE3, POC1A, RHOA, HSD17B7, TEN1, ACO1, EBP, CFLAR-AS1, SMPDL3B, COA8, FAHD2CP, CD47, IL23A, NEDD8-MDP1, ZCWPW1, ZFAND6, MEI1, RGS10, TMEM41B, RHOF, GIPC1, C10orf55, ASL,
BCL10, GRAMD2B, CDK7, EMC9, PDLIM2, S100A5, TMED7-TICAM2, ALPK3, PALS1, ATL3, C1orf116, IDI2-AS1, TMEM120B, BID, NAGS, HYI, SMURF2, TTLL11, SEC22C, ARL6IP5, F2RL1, ERCC8, CLTB, RAB5A, SLC49A3,
CLCF1, MUC20, FABP3, LOC646626, ZNF165, CHMP2B, TM4SF1, MYO6, NCEH1, ARHGEF3, CFLAR, FAXDC2, PRR34-AS1, RASSF1, LAMC2, REEP3, MOCS2, PLAU, MVK, DUSP7, FAM241B, ANKRA2, MTMR14, IL27RA, PLP2,
UPB1, BTBD6, SEMA3B, ELOVL7, RASSF7, MAL2, TSPO, ALCAM, FBXO32, CFAP251, CRCP, RALGPS2, KLHL5, KGD4, KIAA1191, LY6K, IFI27, LOC100288181, CASTOR3P, NUMB, CLIC1, LRP10, CENPL, ARL9, DVL1,
RAB43, CASP6, NR1D2, CGAS, PHLDA2, IRF7, BAIAP2-DT, MROH1, ADK, SLC16A8, TINF2, SIVA1, BICDL3P, FDFT1, PRXL2C, PGGHG, ZCCHC9, TNIP2, NAT1, LSM3, NDUFC1, NUP210L, JMJD1C-AS1, TMEM14B, GLRX,
TICAM2, POLR2L, MYD88, PHETA2, FEM1C, SAP30L-AS1, RN7SL2, SLC8A2, SMPD5, ABCA17P, ATG9B, ZDHHC13, FBXO6, RYR1, SEMA7A, CYP51A1-AS1, COX16, HMGCR, TRNP1, GMPPB, ABHD5, CLTRN, IL17RD, SGMS1, AZIN1,
BLZF1, ERRFI1, TUSC2, HRH1, TXNDC17, GRHL3, TIPARP-AS1, KLF6, CERT1, LOC100131262, ZBED6, KRT7, TMEM43, TSPAN6, PIP5KL1, FUT8-AS1, THAP9-AS1, TRIM23, RAB11FIP1, RAB15, ELFN2, IFRD2, TMED9, LOC100506071, PPP4R2,
MAF1, CCDC71, ZDHHC16, PCBD2, COMMD5, RPS29, SPATA32, CD9, GNA15, LRATD2, UBE2E1, LZTS3, MICOS13, COCH, MIR4435-2HG, DUSP12, CIART, PANK3, UBE2E3, SHARPIN, DUSP6, ARMC7, UBA3, CIB1, YIF1B,
C3orf38, GDPGP1, ALS2CL, TMEM161B, COXFA4L3, NCF2, FAM3C, ANXA3, CMC1, SPSB2, NPEPPS, RAP1GDS1, XRCC4, NDUFAF2, QSOX1, UQCC2, DCBLD2, GRIN2C, APOBEC3A, LDHC, SLC66A2, SUMO3, IDI1, S100A13, C19orf33,
SNORC, LCT, FHAD1, KLC3, PIP4P1, SYNJ2BP-COX16, SMC1B, PPP2CB, MEIOC, LPP, DHRS1, RCOR1, MRPL52, NUDCD2, REEP5, SELENOK, BAD, TACR2, ROMO1, LETM2, MBIP, NICOL1, NAB2, RUSC1-AS1, NBPF10,
ERO1A, INPP5F, GTPBP8, TIPARP, YWHAZ, ESAM, EFHD2, STBD1, SQLE, CENPK, PPP2R3A, EEF1D, FUT8, C6orf52, LAMB3, TMBIM1, FAM47E-STBD1, CDKN3, RAB27B, FBXO8, BAG3, COX7A2, TSPAN15, CASK, ANAPC10,
F11R, DHDH, APOBEC3B, PHLDA3, FDPS, PRR34, C14orf119, SLC39A1, RGS14, QRICH1, MICB, KCP, PPARD, YOD1, LTC4S, ZDHHC3, PSMG3-AS1, PTGER4, ZFYVE21, TOR1AIP2, MYL6, NME2, DNTTIP1, MGAT4B, HIGD1A,
DUOX1, PRAG1, SNX6, SERPINB1, ITPKC, C1QTNF12, FBXL2, TICAM1, KLHL18, FIS1, CSTB, AP4S1, GPRC5A, WDR97, ENTPD3, AP3S1, TASOR, DENND10, TNFRSF18, DMKN, SPTB, DMAC2L, SVIL, ADAP2, RNF34,
PI4K2B, VEZT, HSD17B11, MOB1B, CALM2, RPL13P5, CLIC2, ATF7IP, LTK, ZFP36L1, SDSL, PCNX4, TP53I3, INPP5B, CTHRC1, NUDT14, UPP1, FCGBP, CTSS, BCL7B, PELO, S100A4, ACAA1, TMED7, LNPEP,
ELK3, SNHG33, ZBTB22, JPT1, PARD6B, CCDC69, MEX3D, CD2AP, ARF6, FDX2, TMEM80, RPL23AP64, LTBP2, VARS2, SLMAP, CD274, LSMEM2, SMURF1, ERG28, PFDN1, PKIB, SLC39A4, CAB39, FAF2, ANKRD9,
IER5, TSC22D2, LINC00467, MRPL33, NT5E, KLHDC8B, SLC25A46, IRF9, PSMD9, RNF31, RPSA, SPRING1, RBM3, CCR10, OXSR1, LRRC20, ANAPC11, ABL2, COX6A1, LOC100131655, OXTR, SOAT1, CINP, RPL8, TEN1-CDK3,
COQ2, NFATC4, TNFRSF10D, UBALD2, RNF7, GPR161, MPP7, RETSAT, CKS1B, CLOCK, TAF8, TJP1, MIR1229, RTN4R, ARPC1A, AMN, STEAP1, PSMA6, TADA3, SIGIRR, CFAP20DC, DSG2, NFU1, NECTIN4, FBXO34,
TDRKH, SACK1E, RPL30, LOC728975, TMEM14C, B4GALNT3, SNAPIN, SQSTM1, NDUFB8, DNAH2, PTPMT1, LYSMD3, RAP2B, MRPL54, DUSP5, WDR45, ARF4, NYNRIN, RNF141, HERC6, PRKAR2A, SDF2, COL1A1, TPCN1, ABCD4,
ZNF154, LTB, HBEGF, TEX264, GSKIP, CMTM7, MRPL15, HMGB3, OSGEP, NKPD1, DENND3, KCNE2, LSS, SYCP2, NABP1, SLC44A4, AAMDC, PLIN3, DAD1, TPD52L2, STK3, BNIP3L, APOC1, SLC44A2, PLEKHA7,
LSM6, SUMF1, CDC42BPG, EXPH5, CDC42, PPP4R1, CAV2, ENTPD3-AS1, GET4, CD151, SEPTIN11, SS18L2, MGLL, NAMPT, ARRDC3, ADAM9, PTCHD3P1, CD55, MMD, YY1, PAIP1, AP1G2, KCTD14, CTNNB1, ADAM19,
MUC1, IKBKE, SH3RF1, TMEM25, BMAL2, OCIAD2, GPX3, DIMT1, TMOD3, MBNL1, ANTKMT, CNIH1, UBC, SLC20A2, ZNF114, GOLPH3, MARVELD2, TMEM62, SNRPGP15, PEX26, TXNRD2, MKRN2OS, ARL10, CTSB, B3GNT5,
RPP14, ARPC3, SPOCD1, PUF60, DERA, MMRN2, TGFA

Low expression (952):
RNF20, AHI1, LOC399491, PARN, JPH3, NPIPA1, CFDP1, DDX19A, PIGU, RANBP10, DHODH, ZNF200, FTO, SCIMP, COQ9, ZNF764, RRN3, COG7, ALMS1P1, USP7, TMEM186, VPS53, PLPP6, TERF2, PHAF1,
TRIM72, LOC100507557, DNAAF1, SLC3A1, ZNF624, ZBTB24, PREP, LCMT1, LINC00235, MFAP1, UBFD1, TSLIG3B, TRAF7, SAXO2, LOC143188, SAE1, RBBP6, MRPL42P5, SHPRH, RBM10, POLR2A, SCAF8, LOC728743, EIF3J, ZNF513,
GNRHR2, KDM4C, TP53BP1, PCDHB14, ENKD1, ARRB2, PRMT7, EIF3J-DT, EPB41L4A, MATCAP1, LOC100507599, GABARAPL2, THADA, REV3L, RPAP3, COPG2, BRICD5, SLC25A27, MTRES1, ZNF134, TMC3, KCNH4, SLC35G1, PSME3IP1, RTF1,
RCL1, BCLAF1, ZKSCAN2, LOC100289495, COX10, LRRC8D, CD72, CES2, DRC3, ZBTB5, GCFC2, PPIG, RIC1, RFXAP, FAM120B, ATP2A1, ZNF771, HIRIP3, LOC100130950, BRD10, SYCP3, MYLK3, CCP110, LOC341056, NUS1,
RNF40, NFYC-AS1, TTLL9, CHPT1, AFG2B, H2BC7, VPS39, MAP2K6, COA5, DEXI, SEC63, CACHD1, ZNF646, PREPL, HS2ST1, ZNF768, CEP83, NAA60, SRR, CASKIN1, SMIM8, LOC100506473, IFT172, C16orf86, SRBD1,
ARHGAP17, GID4, LOC100505564, NOMO1, RNPS1, TMEM214, MED9, BCKDK, AQR, ERCC4, CEP162, RANBP6, CYB5D1, ACADSB, RNGTT, ZNF213, USP31, LOC100506083, PHF10, TUBGCP4, C2, ZNF18, GOPC, PDAP1, PUM3,
KANSL1L, PTCD1, HBS1L, PALB2, SPNS1, PCDHB13, ZBTB26, LOC100507564, ZNF770, SMU1, ZNG1F, RPGRIP1L, CCDC171, WDR24, BABAM2, MCM9, ZNF689, PCDHB9, HNRNPA3, SLC5A6, BRD7, ALMS1, SLC18A2, HAPSTR1, GTF3C1,
CACNA1A, ZNF263, MTCP1, NCOA1, SLC35A4, TMEM268, CTRL, KDM4A-AS1, FBXO38, RANBP2, SSX2IP, ZNF23, PPP1R21, CNNM2, UACA, RNR2, CIAPIN1, NFATC3, USP39, DCTN5, CBFB, DYNC2LI1, NFYC, NR4A2, AMZ2P1,
IQCK, EIF4G3, SLX1A, FBXL22, HOXC6, SPATS2, SETD6, CDC37L1, USPL1, R3HDM2, TIAM2, MAP1A, LOC100507577, DBT, TTC19, DNAAF8, ZNF594, HCG25, RPUSD2, MGC16142, DNAH17, UBTF, WRAP53, XPA, IFT140,
PCOTH, CFAP61, TMEM8B, BUD31, NLRC3, SPG11, EFCAB7, MTRNR2L8, WDR88, HDIP1, WDR59, NDUFAF1, ZNF174, QRSL1, SNORD94, ACTMAP, C16orf95, NAPA-AS1, ROM1, GFI1, CMC4, DUSP19, LRRC39, PDSS2, NCBP1,
TRMT10B, SMG6, CBX3P2, FBRS, MIR4461, TANGO6, DHX38, INO80E, SHMT1, IFT70B, EFHC1, PREX1, PIBF1, RSL1D1, HYPK, MIR1279, EIF5B, PGS1, MT-TN, JAM3, SPATA17, PAN2, DDX19B, PITPNA, ASB16-AS1,
MT-TT, PAFAH1B1, ZNF668, ADO, MFF, ZC3H7A, MAZ, RSPH4A, CAMKMT, GSTM1, TTC21B, LOC100506136, METTL22, POLDIP2, LOC100128361, TTF1, UQCC4, THUMPD1, LOC100507395, UBR3, NDUFAF7, RBM45, NPL, ZUP1, KATNIP,
EARS2, TSPYL4, ZNF446, PCDHB10, OGFOD1, COX15, SETD1A, LINC01140, TKTL1, CLEC16A, LOC100506276, TMED6, MTRNR2L2, CCDC121, ZNF248, INCA1, PEX3, SGF29, DNAJC17, LOC100128105, ODF2, EEF2K, GSPT1, TCF12, NUP214,
HSD17B8, MPHOSPH6, MACF1, ZZEF1, MIR4321, RBM8A, VTA1, LTV1, MIR1825, EAF2, SF3B3, NOL10, SLC5A2, FBF1, TRRAP, CNOT1, POLR3E, SLC13A3, DTNB, FOXO3B, ANP32AP1, TRMT61B, ZNF500, RASA3, TMEM164,
ASF1A, SIRPA, BCO2, KDM7A-DT, SCARNA17, C9orf78, ALKBH5, UQCRC2, C9orf72, U2AF2, STX8, FUS, MAT2A, UBN1, LSM14A, REV1, YAE1, FAM161A, EXOSC6, TSPYL2, FBXO11, ENO3, NPIPA5, MPV17, PELI2,
PPP4R1L, USP42, FBXO36, XRCC1, PGBD4, ZNF2, EFL1, MTRNR2L1, TGFBRAP1, CBX2, RWDD2A, CFAP36, CEBPZOS, LOC100132352, ZBTB21, DRC9, IL16, G6PC3, DDT, JAK2, BLOC1S6, USP22, SHPK, TDRD3, DMAC1,
VWA8, DDTL, WDPCP, FLJ37201, SEPTIN1, NRG4, ZNF286B, SMPD3, IST1, TTC3P1, PELP1, CTDSPL2, DDX20, ARMC2, ARMC5, ODAD3, AGL, ZNF638, TIA1, SOD2, TPI1P2, TRAF3IP2-AS1, TCP10L, DDX46, TERF2IP,
VPS13C, IFT70A, TCF25, SPATA33, RUMY2, SCG2, BOLA2, LINC00339, SETX, PMM2, AIFM1, FZD1, GFOD2, TBC1D32, TSGA13, MIA3, PPIL4, PDF, CNNM3-DT, GXYLT2, ZNF438, TSNAXIP1, GPS2, PARG, RBAK,
ANKRD16, ANKS3, LOC401127, CDIPT, IQGAP2, CILK1, TNFRSF19, SFT2D3, SIPA1L2, BAMBI, DPAGT1, DCAF13P3, HNRNPA2B1, ALS2, ZNF169, CDC40, LOC100129215, LOC731605, LYG1, FAM86C2P, SYCE1L, SF3A1, EID2, ATRX, MT-ATP6,
LINC00652, COL9A3, SCPEP1, IFT38, MAN1B1, ATXN1L, LIPT1, PITPNA-AS1, ITGB3BP, L3MBTL2, SF3A3, NOMO2, TGOLN2, SHOX2, CSTPP1, UBE3D, NUP93, STX17, SNRNP200, SLC25A11, LOC100506472, GCSHP3, PUS7, EEF2KMT, CCDC30,
SMG1P2, KANSL3, TSR1, NATD1, MDH1B, TREX1, MAPDA, ZNF658, GGH, CTCF, PLCB1, SRSF11, COLGALT2, TMEM65, SIRT1, DAXX, ATXN2L, CASP8AP2, GDF9, TMEM201, RHBDD1, PHF14, SSPN, SFPQ, PFAS,
TP53RK, ZFP1, GNAZ, ETAA1, DDX1, SOX7, ZCCHC14, KNOP1, PDE4D, MPHOSPH10, ATAD2B, DDX31, LOC100506634, HNRNPUL2-BSCL2, PRPF38A, TBP, POLR2C, SNORD118, EML5, MDN1, WWP2, ID2-AS1, FMO4, FBXO31, METTL16,
FTCDNL1, CCDC32, EXTL2, CSTF2T, IFT81, RPAP1, LOC100506127, SYNCRIP, NCOR1, DNAJA3, RUSF1, NPIPB4, MTERF2, RSPH1, PDIA3P1, NT5DC1, CCT6B, ZNF213-AS1, ACD, C1QTNF9B, BSCL2, MTRF1L, PUS10, MIAT, IFT74,
PNISR, PPIL6, PNLDC1, KBTBD6, ARNT, LEO1, DHX33, APH1B, PAXBP1-AS1, RABEP1, LOC730101, MLYCD, ARID1B, LOC100130219, ALDH8A1, SMG1, ZC3H18, ABCA5, MTND2P28, FLYWCH1, MAP3K7, TMEM131, LOC100505942, HDDC2, PRR5L,
ITPR2, TRIM69, LDLRAD4, LOC100294145, THAP8, ADAT2, ZCCHC7, GNPTAB, NKD1, NPIPB5, RHCE, PRR14, STAC3, MIS12, C17orf58, AK3, GIGYF2, TRMT13, FAM131B, MCM3AP-AS1, FREY1, PEX11B, SCARA3, ZNF487, TRIM62,
FASTKD2, MT-TA, FAAP24, SERPINF1, DOC2A, IGF2BP3, PTCD3, ELOA-AS1, LOC100630918, AP4E1, LOC100289092, PKD1P1, MT-TQ, USP8, STARD5, MT-TI, TMEM198, C1orf21, RNFT1, UBE2G1, LAT, FKBP15, NUP35, MLLT11, SPAG17,
DNAAF10, GLI1, TEX19, CCDC183, MT-TD, SERAC1, MT-ND4L, DIS3L2, DPY19L3, ADARB1, GTF2F1, USP10, COQ7, CHSY1, SLC7A6OS, DLD, ZSCAN32, ABHD17B, WWOX, CEP41, MED29, HAUS7, EDRF1, HPS5, MLST8,
ANKFY1, DNAI7, CHST14, OIP5, CDAN1, RSPH9, THOC2, TUFM, TMEM220, ABAT, INVS, LRRC57, KCNAB2, AMPD2, FBH1, SLC22A23, GEMIN8, ZNF275, GLT8D2, PEX7, FLJ21408, ZSCAN5A, RPA1, KYAT1, EXOC2,
HADHB, LRRC74BNL, PRPF40A, LOC100506544, SIAH1, ADD3, MTOR, CPSF4L, C20orf144, NFIA, HSPD1, ADD3-AS1, RAB36, PSIP1, RNF167, STK4, NAE1, THAP11, COG8, ERVK13-1, TOP3A, DIDO1, MOSMO, ZNG1B, DCAKD,
CCDC162P, HOXA3, MARF1, USP37, FLJ41757, LINC01144, GLB1L, SLC1A4, POLR3A, CDADC1, TNFSF4, ZNF227, IWS1, MT-ATP8, CFAP298, PTPRN, LOC642441, QPRT, VAMP2, RAPGEF4, LOC642236, PEMT, PABIR2, HSPA12A, FBXO30,
CLUL1, MATN1, SLC26A2, PHOSPHO2, SRSF4, CCDC40, VPS9D1-AS1, BRD3, LOC730098, CCNT2-AS1, TARDBP, WNT2B, NFX1, INMT-MINDY4, ZNF629, WDR45B, ZNF782, CLASP1, PARP16, ENTPD1-AS1, RAB11FIP3, SH2B1, TIGD1, ASB16, SMPD2,
TRMT11, CIMIP2B, HSF2, SNORA71E, TNS1, EPS15L1, LYRM2, SNX29, ZNF436, DYNLT2, MFAP4, PBLD, MINDY4, TBC1D10B, ADPRM, KCTD18, CPSF3, ELP1, SSB, GNG13, SPICE1, IMMT, PIGL, DIXDC1, BABAM2-AS1,
ANGPTL4, C6orf120, CAMK2B, EEIG2, PDE6G, LOC100131691, CFAP418, NDUFA10, ZSCAN29, RIC8B, LINC02693, CTDNEP1, ZNF286A, ACYP2, STX1B, KIF24, USP50, POGLUT2, SCO1, BIVM-ERCC5, FEM1A, SLC31A1, SAP130, SERBP1, PHKG2,
LOC100130856, SLTM, ZNF12, BCOR, UBE2R2, KLHDC4, NAPA, FAM234A, BCKDHB, BUB1B, RBM26-AS1, TSPAN33, KDM4A, SNORA75, PARP11, AFG1L, PARGP1, TEX261, NPIPB3, ZDHHC14, LOC100506302, WDCP, NPIPB11, MAPRE2, ZNF598,
QSOX2, NAIF1, TTC32, ODAD4, ZNF181, FANCL, EIF2AK3, LOC642852, MARS2, ZBTB12, NPHP4, PRKCSH, GPATCH1, CHD6, NBAS, MT-ND6, PDZD8, LYRM7, DMXL1, ZC3H13, FAM229B, PIGO, STARD7-AS1, RORA, DNAJC3-DT,
PAQR8, MGAT3, ACAD11, ZNF546, SMARCD1, HNRNPUL2, DNAH3, RPE, ZNF480, PHKB, SLC7A6, DDHD1, NUFIP1, TAF3, PHF20, BICRAL, SNTB2, CBFA2T2, CES3, CLUH, SRCAP, FRY, SOCS2, VCP, GGA2,
ATP13A1, RAD51, RPP25L, RADX, DMAP1, SCAMP1-AS1, RAB11FIP2, RABL6, TMEM253, OSBPL6, MCM3AP, LCMT2, EIF3C, LOC100270804, MIR4750, GAPDHS, ZC3H4, EXOSC3, UTP4, PNRC2, RFX3, ERCC6L2, LOC100129781, SERINC4, TBC1D24,
UTP14C, STK11IP, TULP4, ZNF19, TPP2, ZMIZ1, DPH6, TBC1D1, PMPCA, C16orf46, LOH12CR2, SNORD50A, LINC00294, RBM26, LRRC75A, NLRP9, NIPSNAP2, SIM2, HDAC4, HACE1, ZNF512, CIRSR, FAM156A, CEMP1, ASTN2,
MT-TH, MRE11
